Elegans Endoprotease bli-4 (Elegans bli-4)
Therapeutic Target Database, literature-reported target

Gene: Elegans bli-4
Synonyms: kpc-4; bli-4; K04F10.4; Endoprotease bli-4; Blistered cuticle protein 4; Blisterase
Class: Peptidase
EC number: EC 3.4.21.-
Function: Involved in cuticle biosynthesis probably by cleaving pro-collagen into its mature form. Acts in ASEL sensory neurons to regulate high salt chemotaxis responses probably by cleaving insulin-like protein ins-6 into its mature and active form. Essential for embryonic and larval development. isoform a, isoform e, isoform f, isoform g and isoform h are involved in cuticle biosynthesis but are dispensable for larval development. Serine endoprotease which cleaves proproteins at paired basic amino acids.

Drugs by highest clinical status
Investigative: Edetic acid (inhibitor)
